GO term: regulation of myofibroblast contraction
Species: Mus musculus
Database: Gene Ontology annotations
Description: Any process that modulates the frequency, rate or extent of myofibroblast contraction.
Identifier: GO:1904328
Synonyms: regulation of MF contraction; regulation of MFB contraction
Parent terms: is a regulation of actin filament-based movement
Regulates: regulates myofibroblast contraction
Child terms with annotated genes: positive regulation of myofibroblast contraction (2)
Aspect: biological process
Evidence codes: IMP mutant phenotype

Genes annotated directly (1):
- Pdpn (podoplanin): involved in, IMP PMID:25347465

Further genes annotated to more specific terms (2):
Ptger3, Zeb2
